Set: endog
Organism: Homo sapiens
Source: Harmonizome dataset GeneRIF Biological Term Annotations
Set type: biological term
Association: gene-biological term associations from literature-supported statements describing functions of genes
Measurement: association by literature curation
endonuclease G. The protein encoded by this gene is a nuclear encoded endonuclease that is localized in the mitochondrion. The encoded protein is widely distributed among animals and cleaves DNA at GC tracts. This protein is capable of generating the RNA primers required by DNA polymerase gamma to initiate replication of mitochondrial DNA. [provided by RefSeq, Jul 2008] (NCBI Entrez Gene Database, 2021)

Genes (18):
BCL2L1, STUB1, BID, FEN1, DFFB, APAF1, YWHAB, TOP2A, MCL1, ENDOG, PARP1, YWHAQ, HSPA1A, XIAP, BIRC2, EXOG, BCL2, BAD
